# beta-aspartyl-peptidase activity

Organism: Drosophila melanogaster
Source: Gene Ontology annotations
Aspect: molecular function
Evidence codes: IBA biological aspect of ancestor; IEA electronic annotation; ISS sequence or structural similarity

Catalysis of the cleavage of a beta-linked aspartic residue from the N-terminus of a polypeptide.

Genes annotated directly (2):
- CG7860 (uncharacterized protein): enables, IEA; ISS; IBA
- Tasp1 (Taspase 1): enables, IEA

Identifier: GO:0008798
Parent terms: is a omega peptidase activity; is a threonine-type peptidase activity
